microRNA set: T-helper 17 cell lineage commitment (GO:0072540)
Species: Rattus norvegicus
Database: miEAA, GO Annotations indirect mature

microRNAs (3):
rno-miR-124-3p rno-miR-17-5p rno-miR-98-5p
